# Immune_Kong10_855genes_ImmPort_CD40LvsControl

Organism: Homo sapiens
Source: GeneSigDB
Tissue: Immune
Study organism: Human
Platform: N/A
Source paper: PMID 20460173, ImmPortCD40LvsControl1

ImmPort genelist of B Cell Stimulation: CD40L vs. Control 11/29/2010  Clustering: The absolute expression value of significant genes was evenly divided into three sections  then genes in each section were further categorized into up and down regulated clusters. This resulted in total of 6 clusters. Cluster 1 = high expression  up-regulated Cluster 2 = high expression  down-regulated Cluster 3 = medium expression  up-regulated Cluster 4 = medium expression  down-regulated Cluster 5 = low expression  up-regulated Cluster 6 = low expression  down-regulated

Genes (539):
HNRNPL, TYMS, SEL1L3, SMARCD1, LILRA4, FGR, EWSR1, CCDC85B, CARS1, PRKAR2B, KIFBP, RASGRP3, NOP16, PPP2R5C, PON3, DUSP10, BTN3A3, TAF12, BAHD1, MAP3K14, CDC45, ARHGEF18, ANKMY2, HERPUD1, PTPRE,
GPR183, PTGDR2, MGST2, IRS1, PLD3, ACAA2, CCDC69, ICAM1, CCDC6, CHST15, SCRN1, NRCAM, POGZ, DNMT1, CCR7, KLC1, ADD3, STAT5A, BMP7, BCL2, ACTC1, ARL4C, EVI2B, PLP2, CXADR,
CBX3, SLAMF1, MSH6, MAPK12, BICD2, GADD45B, SLC12A2, UNC119, RPS11, ARK2N, POLR2F, IFNAR2, NTHL1, BANF1, LTBP2, APBB2, BTK, RABGAP1L, DUSP2, RPL39L, EXT1, SIT1, ZFHX3, TAP1, PTPN22,
ZMYND8, PRKCB, NFKBIA, LY86, SLC25A4, CTDSP2, CRIP2, GCHFR, TBC1D2B, HLA-DQB1, LRRC42, IER3, TNP1, IQGAP2, PTPN4, BORCS8-MEF2B, MAPK14, RHOBTB2, CALM1, CYTH1, PTBP3, ZNF3, TSC22D1, PAX2, DST,
CXCR2, ALOX5, PRPH, GNB5, PMP22, GPER1, PRKCQ, NCAPD2, NAAA, CAT, DNASE1L3, NR2E3, AUTS2, BCL2A1, SMARCD2, CD59, HLA-G, NFATC3, PRIM1, ATP5PD, SEC14L1, PEA15, KIF13B, INPP5B, TUSC3,
SEPTIN11, RAB29, PTPN7, CD74, MINAR1, CD70, TKT, GM2A, MEA1, ATXN2L, SASH3, HMG20B, OSTF1, ALDH6A1, CDK5, AIM2, SQSTM1, ITGB7, STAU2, ACYP2, SPEG, ADCY7, CAMP, KCNN3, NDUFB5,
CD163, SPINT1, WARS1, SIAH2, KRT9, CHRD, MAP3K5, ITPR3, FCHO1, RABAC1, IQSEC1, RBL1, PTTG1, RGS1, KCND1, CLCN6, SNRK, RDH16, STK39, MAP3K8, SBF1, HYOU1, TRAF1, LTA, TNFRSF17,
MTMR9, RGS3, ATXN10, CD180, IZUMO4, MIR9-1HG, DDR1, UROS, ARB2A, CDKN1A, PPP1R15A, PNRC1, TSC22D2, VNN2, PKM, PTAFR, MLLT3, CD38, LMO3, CDK13, TRIM23, ARHGEF6, SEPTIN10, RHOBTB1, LDAF1,
PTPN3, HES1, LCP1, NR1D1, NEU1, CBLB, ZFYVE26, CCL22, ZBTB33, MCM5, NCF4, CFLAR, ZNF318, MAPKAPK2, RGS14, RPA3, TNF, FOXG1, SLC6A3, FGFBP1, BCL2L11, BAZ2A, SLITRK5, ANXA6, DCK,
LTA4H, CIC, ERLIN2, PLK3, ACAA1, FAT1, CDKN2C, IDH1, MTUS1, NSD2, LCAT, RHOG, SERPINB7, IGF2R, PRKACB, RGS13, CLSTN1, GPSM2, COX5A, BATF, ADAM3A, AFF1, HNRNPH1, SRSF8, HAS2,
LBR, WDR1, RPL23, MAP2K6, MGMT, ODC1, PLEK, RASSF9, FCMR, LRRC32, NME1-NME2, ADA, ITGAL, CASP8, ATP6V1F, CLCN4, JUNB, GNB1, PRIM2, MTCP1, MAP1B, PIGF, ZMIZ1, NFATC1, ATP1A3,
SIK1, POLD3, LRIG2, HSPB1, E2F2, KIF25, MYH9, RTN2, CD52, AGA, INPP4A, KLF12, GPR18, HLA-F, TRAF4, RUNX1T1, SSBP2, NFKBIE, STARD5, GOT2, KRAS, ZFP36, FAM120A, EHMT2, GPNMB,
STOM, SHMT1, ASAH1, SMARCA2, PHYHIP, EDEM1, PFDN1, AQP3, ZNHIT3, FLII, RCAN2, POLD1, SMARCA4, FYN, ID1, RLN2, RBFOX2, CD83, PRKD2, NDUFB7, ETF1, CACNB4, HADH, GIT2, SERPINI1,
CBFA2T3, TUBB3, MNT, SPRR2D, ECH1, SAP18, GATD3, TNFSF4, MARCKS, XPNPEP1, PPIP5K1, PAQR4, LSM4, APOBEC3G, SCARB1, VOPP1, XPC, RNFT2, GADD45A, MAGEA11, NUFIP1, TNFAIP3, UBE2L6, MCM6, QDPR,
LANCL1, ATP6V0E2, POU2AF1, UBE2J1, CORO1A, CD27, PPIF, TMT1A, AGPAT2, PLCG2, CARM1, CDH17, SYNE1, CZIB, CILK1, FGA, PTPN6, SH2B1, STMN1, KIAA0930, GUK1, SAMM50, IFI44, BCL6, ZFP36L1,
PRCP, BMP1, MYD88, CUX1, NCF2, KDM2A, RPA1, PTK2B, TRIM22, TBCB, NCDN, BLK, ATP10D, CD58, EHD1, LRIG1, MYO1C, SNTB2, PSMD9, FUT8, ASPH, RNF19B, TNFSF8, DIAPH1, CHAF1B,
EIF3K, RALB, IL10RB, DNASE1L1, TCP1, MYCBP, TARBP1, SCGB2A1, ATP6V0A1, FHIT, SMAD5, RGS19, NRG1, E2F5, OAS1, ZKSCAN5, ARHGAP25, PACSIN2, DDIT3, KIT, MAGED2, SERTAD2, LITAF, DPYSL2, CCNG2,
CLEC2B, MX2, LTBP1, SP140, RBL2, MAPK8IP3, PML, CRYBG1, CNR1, MEP1A, TFEC, BCL7A, MIOS, DAAM1, LHFPL2, SH3BP5, GSTP1, TAP2, CDKN3, LPCAT4, HBEGF, NEFM, SEC22B, NMI, SRF,
AC091390.3, ATP5F1C, ASF1A, C1QBP, NIPSNAP1, APLP2, PTPN18, ADGRE5, PAPSS1, MCM4, PHF1, CD28, DEXI, ELK4, SCAMP3, ATP5MC3, GPD2, PTPRC, NOX1, CFHR4, PMS2, PCLAF, FDFT1, MEIS2, SLC25A20,
ABAT, SYNGR2, ADM, CASP9, CYBA, TRIP10, TCEAL1, ALDH3A2, PSMB9, PTPRCAP, TUBA4A, TRAF5, USP15, SNN, TNFRSF14, CDC20, RIT2, KIAA0040, CAD, GCNT1, CNTN5, CYP2E1, SUMO1, XAF1, ARFIP2,
PAN2, ACKR2, POLD4, NCALD, POP5, LCK, PIM1, JUN, STK24, MED13L, OSR2, NFKBIB, SORBS2, HOXB7, BTN3A2, HDAC9, PTH2R, CRKL, TNFSF9, ID3, SMAD1, WDTC1, GABARAPL1, AKR7A2, PITRM1,
RERE, LASP1, PRDM2, MPZL1, BIK, MED20, CPNE3, FASN, DYNC1H1, PRKCA, TCFL5, SLC2A5, PEX1, FTL
